GO term: polyamine biosynthetic process
Species: Candida tropicalis MYA-3404
Database: Gene Ontology annotations
Description: The chemical reactions and pathways resulting in the formation of polyamines, any organic compound containing two or more amino groups.
Identifier: GO:0006596
Synonyms: polyamine anabolism; polyamine biosynthesis; polyamine formation; polyamine synthesis
Parent terms: is a polyamine metabolic process; is a biogenic amine biosynthetic process
Child terms with annotated genes: spermine biosynthetic process (1); spermidine biosynthetic process (1)
Aspect: biological process
Evidence codes: IEA electronic annotation

Genes annotated directly (1):
- SPE1 (ornithine decarboxylase): acts upstream of or within, IEA

Further genes annotated to more specific terms (1):
- SPE2 (adenosylmethionine decarboxylase)
